atrial septal defect 2
Homo sapiens, GenCC gene-disease validity submissions

Identifier: MONDO:0011938

Genes (1):
- GATA4 (GATA binding protein 4): strong (autosomal dominant, Labcorp Genetics (formerly Invitae)) PMID:12845333 PMID:15235040; definitive (autosomal dominant, G2P) PMID:12845333 PMID:15810002
